# GSE118107 up reg

Organism: Homo sapiens
Source: Enrichr library Enrichr Users Contributed Lists 2020
Set type: gene lists contributed by users
Resource: https://maayanlab.cloud/Enrichr

Genes (117):
GPC6 AKR1C4 CTSK CYGB GEM FZD1 DDIT4 PHLDA1 CTSD AKR1C2 SPRY1 DNAJC12 RGCC NPC1 CCND2 MAFB PLAT LAMP2 C1QTNF1 DEPTOR BHLHE41 FTH1 FBXO32 SLC44A1 NBL1
GCLM PAPPA TENM4 SLC7A8 HMOX1 ADD3 MME MICOS10-NBL1 COL8A2 ANKRD37 SMYD3 GLT8D2 RGS2 HK2 TCEA1 TP53INP1 OLFML2B ECM2 FAM20A RPL9 SULF2 SSPN AKR1C3 ARL4C IRS2
SVIL KITLG DHRS3 HEG1 EGR2 ANTXR1 F2RL1 RNF144A KCTD12 HAS3 SLC16A6 RAB27B DDIT4L ITGA2 CPXM2 C1R CXCL12 C1S COLEC12 SDC1 CH25H EPHX1 SIK1 CDKN2A CYB561A3
TMEM119 SLC1A3 SNURF NDRG1 ARHGEF3 CNIH3 CFI GPAM PTGDS CRLF1 TNFAIP6 NMB CTHRC1 ABCA1 DCN COMP MGP PLAU CDKN2B IRF2BP2 CHI3L1 TSC22D1 GJA1 PRNP CMTM8
BTG2 CYP1B1 PMP22 SOX4 PSAT1 PLXDC2 PTHLH SRPK2 SLC12A8 GPNMB AKR1C1 GDF15 ANGPT1 LUM KIF26B CRISPLD2 ISLR

Study: GSE118107
